GO term: sodium ion transport
Species: Nakaseomyces glabratus CBS 138
Database: Gene Ontology annotations
Description: The directed movement of sodium ions (Na+) into, out of or within a cell, or between cells, by means of some agent such as a transporter or pore.
Identifier: GO:0006814
Synonyms: sodium transport
Parent terms: is a metal ion transport
Aspect: biological process
Evidence codes: IDA direct assay; IEA electronic annotation; IGI genetic interaction

Genes annotated directly (3):
- CAGL0G07337g: acts upstream of or within, IEA
- CNH1: acts upstream of or within, IEA
- ENA1: acts upstream of or within, IDA PMID:20942808; IGI with SGD:S000002447 PMID:20942808
